Organism: Homo sapiens
Source: Harmonizome dataset CTD Gene-Chemical Interactions
Set type: chemical
Association: gene-chemical associations by manual literature curation
Measurement: association by literature curation

Genes (13):
- MAPK3 (mitogen-activated protein kinase 3)
- MMP2 (matrix metallopeptidase 2)
- AKT1 (AKT serine/threonine kinase 1)
- RAF1 (Raf-1 proto-oncogene, serine/threonine kinase)
- CCND1 (cyclin D1)
- MMP1 (matrix metallopeptidase 1)
- BIRC5 (baculoviral IAP repeat containing 5)
- HRAS (HRas proto-oncogene, GTPase)
- MAPK1 (mitogen-activated protein kinase 1)
- RB1 (RB transcriptional corepressor 1)
- CDK1 (cyclin dependent kinase 1)
- E2F1 (E2F transcription factor 1)
- MMP9 (matrix metallopeptidase 9)

Set: farnesylthiosalicylic acid
Link: http://ctdbase.org/detail.go?type=chem&acc=C093323
